Organism: Homo sapiens
Source: DisGeNET, all sources
Class: Finding

Score 0.1 to 0.3 (77):
- AHCY (adenosylhomocysteinase)
- ARSA (arylsulfatase A)
- AUH (AU RNA binding methylglutaconyl-CoA hydratase)
- BRCA2 (BRCA2 DNA repair associated)
- CREBBP (CREB binding lysine acetyltransferase)
- EP300 (EP300 lysine acetyltransferase)
- GRIK2 (glutamate ionotropic receptor kainate type subunit 2)
- GRIN2A (glutamate ionotropic receptor NMDA type subunit 2A)
- HNMT (histamine N-methyltransferase)
- NDST1 (N-deacetylase and N-sulfotransferase 1)
- IGF1 (insulin like growth factor 1)
- KMT2A (lysine methyltransferase 2A)
- PAK3 (p21 (RAC1) activated kinase 3)
- PRKN (parkin RBR E3 ubiquitin protein ligase)
- PIGC (phosphatidylinositol glycan anchor biosynthesis class C)
- PODXL (podocalyxin like)
- PRKAR1B (protein kinase cAMP-dependent type I regulatory subunit beta)
- PRNP (prion protein (Kanno blood group))
- PSAP (prosaposin)
- CLIP1 (CAP-Gly domain containing linker protein 1)
- SARS1 (seryl-tRNA synthetase 1)
- ST3GAL3 (ST3 beta-galactoside alpha-2,3-sialyltransferase 3)
- SNCA (synuclein alpha)
- NKX2-1 (NK2 homeobox 1)
- UCHL1 (ubiquitin C-terminal hydrolase L1)
- EZR (ezrin)
- TUSC3 (tumor suppressor candidate 3)
- SMC1A (structural maintenance of chromosomes 1A)
- PLA2G6 (phospholipase A2 group VI)
- PRSS12 (serine protease 12)
- CRADD (CARD and death domain containing adaptor protein)
- AIMP1 (aminoacyl tRNA synthetase complex interacting multifunctional protein 1)
- MED23 (mediator complex subunit 23)
- TECR (trans-2,3-enoyl-CoA reductase)
- DNAJC6 (DnaJ heat shock protein family (Hsp40) member C6)
- AASS (aminoadipate-semialdehyde synthase)
- WARS2 (tryptophanyl tRNA synthetase 2, mitochondrial)
- TUBB3 (tubulin beta 3 class III)
- KDM5B (lysine demethylase 5B)
- MAN1B1 (mannosidase alpha class 1B member 1)
- PNKP (polynucleotide kinase 3'-phosphatase)
- PARK7 (Parkinsonism associated deglycase)
- TNIK (TRAF2 and NCK interacting kinase)
- WASHC4 (WASH complex subunit 4)
- ATP13A2 (ATPase cation transporting 13A2)
- FRRS1L (ferric chelate reductase 1 like)
- SRPX2 (sushi repeat containing protein X-linked 2)
- HTRA2 (HtrA serine peptidase 2)
- DCPS (decapping enzyme, scavenger)
- SLC45A1 (solute carrier family 45 member 1)
- CRBN (cereblon)
- GLRX5 (glutaredoxin 5)
- RSRC1 (arginine and serine rich coiled-coil 1)
- VPS13C (vacuolar protein sorting 13 homolog C)
- CC2D1A (coiled-coil and C2 domain containing 1A)
- NSUN2 (NOP2/Sun RNA methyltransferase 2)
- PHIP (PHIP subunit of CUL4-Ring ligase complex)
- SOBP (sine oculis binding protein homolog)
- LINS1 (lines homolog 1)
- MBD5 (methyl-CpG binding domain protein 5)
- FMN2 (formin 2)
- FERRY3 (FERRY endosomal RAB5 effector complex subunit 3)
- PINK1 (PTEN induced kinase 1)
- MBOAT7 (membrane bound acylglycerophosphatidylinositol O-acyltransferase MBOAT7)
- FBXO31 (F-box protein 31)
- ZC3H14 (zinc finger CCCH-type containing 14)
- PGAP1 (post-GPI attachment to proteins inositol deacylase 1)
- EDC3 (enhancer of mRNA decapping 3)
- FBXO11 (F-box protein 11)
- LMAN2L (lectin, mannose binding 2 like)
- MED25 (mediator complex subunit 25)
- TRAPPC9 (trafficking protein particle complex subunit 9)
- PIGY (phosphatidylinositol glycan anchor biosynthesis class Y)
- LRRK2 (leucine rich repeat kinase 2)
- METTL23 (methyltransferase 23, arginine)
- B3GALNT2 (beta-1,3-N-acetylgalactosaminyltransferase 2)
- ASPNAT (aspartate N-acetyltransferase)

Disease: Reduced concentration span
UMLS: C0262630
